Organism: Homo sapiens
Source: ChEA3 tissue library, circulatory
Content: genes co-expressed with the factor in samples of this tissue

Co-expressed genes (300):
MIER1, ADAM1B, CTC-209L16.1, STMND1, ZNF350, ZNF585A, CTD-3193K9.1, STAT4, CTB-2L9.1, HAUS3, OR4A14P, CSPP1, RP11-507M3.1, RP11-548H18.2, NBPF19, FTLP6, AP006285.1, AP006285.2, AL645728.1, ASIC4, AC145141.1, SPATA31A7, ZEB2P1, SLIRP-OT1, DTHD1,
P2RY8, AC093826.1, FAR2P3, NBPF9, PA2G4P4, RP11-325E5.4, RP11-486A14.1, ATP1B4, CCDC62, RP11-332E4.1, ODCP, AC007347.1, DBIP1, RP1-232L24.1, CLEC2D, GJB2, AC090602.2, IL12RB1, RP11-1079K10.1, RP11-345J4.6, RP11-447H19.4, RPS27P14, ENPP6, TPRG1, RP11-415I12.1,
IGHVII-44-3, NBPF17P, RPS27P25, RUNX3, WFDC8, GZMK, RP11-347C18.1, PLA2G2C, RP11-20O24.1, RP3-423B22.5, AC019129.1, CD5, DIRAS2, RP11-496H15.2, RP11-25I15.1, RPL17P51, RPL34P3, CD247, CTD-3214H19.12, BATF, AC002075.4, PSMA6P2, RP11-8P13.1, CEP162, RP11-445N18.3,
RP11-434J24.2, RPL32P28, RP11-325O24.5, RP11-402P6.3, RP11-402P6.4, RPL3P13, RPS20P21, AP001052.1, RPL34P31, CCNT2, RP11-53I6.1, RP11-543P15.1, RPS20P2, PIWIL1, COX7A2P2, ICOS, P2RY10, RPL17P2, RP11-346C16.4, CTD-2186M15.1, AL928654.7, RPL34P1, RPL37AP8, RP11-351E7.2, RPL21P43,
CD6, EIF4A1P13, BARX2, RPL23AP72, RPL10P14, AC073072.1, RPL7P29, RP11-360D2.2, TRIM52, ASZ1, CTC-340A15.1, RPL36AP55, AL049758.2, AC013429.5, NBPF12, RPS20P24, RPS15AP16, CXCR6, RP11-147K6.2, RPS3P1, RP11-764I5.1, RP3-507I15.1, RP1-76C18.1, CTD-2301A4.1, RP11-55K22.2,
RPL23AP27, ARHGAP9, SAP18P2, ABHD13, RP1-102E24.9, RPL21P129, SCAPER, RP11-67P15.1, RP11-339A11.1, FAUP2, ZNF157, RPL6P27, RP5-1052M9.1, MAGEB10, CTD-2623N2.3, CALCB, AC079922.2, PIK3R6, ELOBP2, RP11-79E3.1, RP11-175B9.3, RP11-1042B17.2, CREM, SIRT1, RP5-1106E3.1,
RPS7P6, MOG, RPL17P22, CTD-2218G20.1, LIN28B, RP11-6C10.1, EREG, RPL37P25, RPS27P23, RPL23AP89, AK7, RPL34P6, RP11-405L18.4, AC098614.1, UGT2B4, ZSCAN10, C2orf80, RP11-397E7.2, FAM133B, SH2D2A, LAIR1, RPS5P2, RP11-346C16.1, RP11-452K12.6, RPL36AP21,
RP11-19G24.2, AC093716.1, RPL41P2, RP11-208P4.1, RP11-254A17.1, RP11-435F13.2, RP11-166B14.1, RP11-438P9.1, RP11-115A15.2, BRD10, RP11-377K22.2, RP11-360O19.5, TPSB2, AC079741.2, TMPRSS7, RP5-837I24.5, PTMAP8, EXD1, RP3-476K8.4, FANCD2OS, RP11-291H24.1, MTND3P25, CALM1P1, RPL23AP46, AC073610.5,
RPL21P23, RP1-181J22.1, RP11-563H6.1, RPL21P126, SUN3, KMT2E, RP11-69L16.5, RP11-553E24.1, AC013404.1, COXFA4P2, AC016691.2, AC007383.6, RP11-191L9.5, CYCSP35, RPL21P13, RP11-120J4.1, CCDC144CP, NCF1C, PBX4, ACER1, RPL11P5, AC004824.1, AC004824.2, TTLL9, RGS22,
RP4-633I8.3, RP11-227H15.7, RPS18P13, RP11-165H4.2, RPL19P14, RP11-216P16.6, ELOBP1, ASNSP4, RP11-389O22.4, RP13-130D24.1, XPA, RPL23AP69, AC072052.7, AC009413.2, ARAP2, RPS12P24, RP11-195C7.2, NEU4, CYP17A1, RP11-416H1.1, BOD1L1, MORF4L1P5, C3AR1, RPS17P8, RPL31P50,
MIA, NPM1P27, RP4-654H19.2, RPS27P22, RP11-289K10.1, CCL22, OFD1, RP11-57G22.1, RPS20P10, PSTPIP1, HNF1A, SEC62, FAM204BP, RP11-126M14.1, MGC2752, RP11-674I16.2, RPS3AP42, EPC1, CTB-1048E9.7, RP11-1042B17.1, CTB-47B8.1, ATP5MKP1, RP11-213N20.1, VSNL1, SNTN,
AC079354.6, RP11-402L1.12, NBPF2P, RPS15AP11, RPS27P15, TMEM232, ZAP70, AC093106.6, AC012671.2, H3P44, AC096775.2, RP11-543B16.1, NIFKP3, SNRPFP1, SLC13A1, CTD-2623H2.7, PHOSPHO2, RP11-331G2.6, CIR1P1, AC010677.5, RP11-690D19.1, TRPM6, RP11-269C4.1, RP11-118F2.2, WASHC2EP

Transcription factor: ZNF181 (zinc finger protein 181)
